GO term: ribosome disassembly
Species: Homo sapiens
Database: Gene Ontology annotations
Description: The disaggregation of a ribosome into its constituent components; includes the dissociation of ribosomal subunits.
Identifier: GO:0032790
Parent terms: is a organelle disassembly
Child terms with annotated genes: rescue of stalled cytosolic ribosome (38)
Aspect: biological process
Evidence codes: IBA biological aspect of ancestor; IDA direct assay; IEA electronic annotation; IMP mutant phenotype; ISS sequence or structural similarity; NAS non-traceable author statement

Genes annotated directly (19):
- ABCE1 (ATP binding cassette subfamily E member 1): involved in, IDA PMID:20122402; IDA PMID:21448132
- ASCC2 (activating signal cointegrator 1 complex subunit 2): involved in, NAS PMID:32099016; IDA PMID:32579943; IDA PMID:36302773
- ASCC3 (activating signal cointegrator 1 complex subunit 3): involved in, NAS PMID:32099016; IDA PMID:32579943; IDA PMID:36302773
- CDK5RAP3 (CDK5 regulatory subunit associated protein 3): involved in, IDA PMID:38383785; IDA PMID:38383789
- DDRGK1 (DDRGK domain containing 1): involved in, IDA PMID:38383785; IDA PMID:38383789
- DENR (density regulated re-initiation and release factor): involved in, IDA PMID:20713520
- EIF2D (eukaryotic translation initiation factor 2D): involved in, IDA PMID:20713520
- GFM2 (GTP dependent ribosome recycling factor mitochondrial GFM2): involved in, IDA PMID:19716793; IDA PMID:33878294; IEA; IBA
- GTPBP6 (GTP binding protein 6): involved in, IDA PMID:33264405; IDA PMID:34135319
- HBS1L (HBS1 like translational GTPase): involved in, IDA PMID:21448132
- MCTS1 (MCTS1 re-initiation and release factor): involved in, IDA PMID:20713520; IMP PMID:37875108
- MRRF (mitochondrial ribosome recycling factor): involved in, IDA PMID:19716793; IDA PMID:33878294; IBA
- MTIF2 (mitochondrial translational initiation factor 2): involved in, ISS
- MTIF3 (mitochondrial translational initiation factor 3): involved in, IDA PMID:12095986
- PELO (pelota mRNA surveillance and ribosome rescue factor): involved in, IDA PMID:21448132
- RNF10 (ring finger protein 10): involved in, IDA PMID:39609413
- TRIP4 (thyroid hormone receptor interactor 4): involved in, NAS PMID:32099016; IDA PMID:32579943; IDA PMID:36302773
- UFL1 (UFM1 specific ligase 1): involved in, IDA PMID:38383785; IDA PMID:38383789
- UFSP2 (UFM1 specific peptidase 2): involved in, IDA PMID:38383785

Complexes and other annotated entities (1):
- RQT ribosome-associated quality control trigger complex: involved in, NAS PMID:32099016

Further genes annotated to more specific terms (28):
- ANKZF1 (ankyrin repeat and zinc finger peptidyl tRNA hydrolase 1)
- CUL2 (cullin 2)
- EIF4E2 (eukaryotic translation initiation factor 4E family member 2)
- ELAC1 (elaC ribonuclease Z 1)
- GCN1 (GCN1 activator of EIF2AK4)
- GIGYF2 (GRB10 interacting GYF protein 2)
- KLHDC10 (kelch domain containing 10)
- LTN1 (listerin E3 ubiquitin protein ligase 1)
- MRPL58 (mitochondrial ribosomal protein L58)
- MTRES1 (mitochondrial transcription rescue factor 1)
- MTRFR (mitochondrial translation release factor in rescue)
- NEMF (nuclear export mediator factor)
- NPLOC4 (NPL4 homolog, ubiquitin recognition factor)
- PTRH1 (peptidyl-tRNA hydrolase 1 homolog)
- RACK1 (receptor for activated C kinase 1)
- RCHY1 (ring finger and CHY zinc finger domain containing 1)
- RNF14 (ring finger protein 14)
- RNF25 (ring finger protein 25)
- SAYSD1 (SAYSVFN motif domain containing 1)
- SKIC2 (SKI2 subunit of superkiller complex)
- SKIC3 (SKI3 subunit of superkiller complex)
- SKIC8 (SKI8 subunit of superkiller complex)
- TCF25 (TCF25 ribosome quality control complex subunit)
- TRNT1 (tRNA nucleotidyl transferase 1)
- UFD1 (ubiquitin recognition factor in ER associated degradation 1)
- USP10 (ubiquitin specific peptidase 10)
- VCP (valosin containing protein)
- ZNF598 (zinc finger protein 598, E3 ubiquitin ligase)
